Organism: Homo sapiens
Source: Enrichr library Reactome 2022
Set type: genes taking part in a curated pathway
Resource: https://reactome.org/download-data

Genes (189):
RPL7, PWP2, DKC1, MTREX, RPS3, RPS23, RPS13, FAU, NOL6, RPL31, RPL10L, RPL32, RPS8, RPL27, RPS16, RPL12, RPL39L, RRP36, DHX37, RPL26, NOC4L, RPL3, ERI1, NHP2, WDR18,
GAR1, RPL34, RPL6, RPL22L1, EXOSC6, PES1, RPL14, RPL30, RPP30, MPHOSPH10, RRP9, RPL35A, EXOSC2, FTSJ3, MRPL13, RPP14, RPL41, RPS4Y1, RPL7A, MPHOSPH6, RRP1B, RPL35, RPL9, RIOK2, TRMT112,
RPL21, ISG20L2, RPP38, GNL3, RPLP1, PDCD11, RPL23A, TBL3, UTP14A, WDR3, RPL19, RPL4, RPL10A, RSL24D1, WDR46, BMS1, CSNK1D, RPL36A, RPS9, RPL22, RPL39, THUMPD1, RPS25, RPL26L1, UTP18,
RPSA, RPS19, UTP25, RPS29, LTV1, RPS14, RPL3L, RPS15A, XRN2, RPS17, NOL11, RPL8, WDR36, WDR75, EXOSC5, RPS27L, RPL23, RPS27A, C1D, NOB1, KRR1, RPS4X, BUD23, RRP7A, UTP4,
RPL37A, UTP6, RPS3A, SNU13, RPS6, RPS11, WDR12, TSR1, NOL9, RPP21, DDX56, DCAF13, NOP14, RPLP0, EBNA1BP2, RPLP2, RPL13A, RPL29, UTP15, LAS1L, FBL, RPS2, RPS5, UTP3, DDX52,
EXOSC10, RPL37, RPS7, UTP11, NIP7, RPL18, EXOSC4, RPL5, RPS4Y2, RPS24, IMP4, UTP20, RPS12, RCL1, SENP3, DNAJC5, RPS15, DDX47, RIOK3, PELP1, RPL36AL, EXOSC7, DDX49, NOP58, RPL28,
EXOSC1, BYSL, NOP56, DIS3, RPL36, EXOSC9, NAT10, NOL12, UTP14C, NOP2, NOP10, RPS28, RPP40, RPL27A, UBA52, BOP1, HEATR1, SPPL2A, RPS27, TEX10, RPL15, EXOSC8, RBM28, RPP25, RPL38,
TSR3, DIMT1, PNO1, WDR43, RPL18A, FCF1, EXOSC3, RIOK1, RPL11, RPS10, RPS20, CSNK1E, RPS21, EMG1

Set: rRNA Processing In Nucleus And Cytosol R-HSA-8868773
